# abetalipoproteinemia

Organism: Homo sapiens
Source: Harmonizome dataset GeneRIF Biological Term Annotations
Set type: biological term
Association: gene-biological term associations from literature-supported statements describing functions of genes
Measurement: association by literature curation

A hypolipoproteinemia that is characterized by an inablility to fully absorb dietary fats, cholesterol and fat-soluble vitamins, has_physical_basis_in an autosomal recessive disorder of lipid metabolism caused by mutation of the microsomal triglyceride transfer protein that catalyzes the transport of lipids (TRIGLYCERIDES; CHOLESTEROL ESTERS; PHOSPHOLIPIDS) and is required in the secretion of BETA-LIPOPROTEINS (low density lipoproteins or LDL). (Human Disease Ontology, DOID_1386)

Genes (3):
CD1A, MTTP, APOB
